Transcription factor: ADNP (activity dependent neuroprotector homeobox)
Species: Homo sapiens
Database: ChEA3 tissue library, heart
Content: genes co-expressed with the factor in samples of this tissue

Co-expressed genes (300):
HACD3, SLC39A10, RFC1, SMG7, DHX9, BCOR, RPL6, RAD21, SMC3, SIN3A, EZH2, SYNCRIP, CKAP5, BAZ1B, ZNF134, PBX1, HNRNPA3, KDM6A, NFYA, ARHGAP32, XRCC5, RBM12, SMC1A, SFPQ, ZNF93,
CSE1L, ZNF334, TLE3, RNF24, CTNND1, SERBP1, ARHGAP19, SP1, DTL, TOPBP1, BCL9, CTCF, SPDL1, DDX18, KIF23, CPAP, IPO9, POLA1, KIF4A, RFC3, MSH2, RPL5, AADAT, KIF15, CBX5,
POLD3, RCOR1, FBXO5, NEMP1, NUP50, MCM8, TTI1, REST, UBR4, FANCI, NUP153, PNN, KIF18A, CTTNBP2, ZNF207, CCDC77, CPSF6, BUB1B, ALDH7A1, CBX1, CPSF3, NEO1, CCNJ, PHF8, NUP155,
CHD8, PPP6R3, BRD8, ZNF532, GINS1, USP51, TNPO3, SENP1, FUBP1, ZIK1, RAD51AP1, QSER1, SPIN1, HMGXB4, SUV39H2, BRIP1, SAP130, TCERG1, KIAA0753, NCAPH, MCM6, ARID2, KDM1A, CSTF3, SIMC1,
ZC4H2, CCDC14, FRAS1, STIL, NPM1, DDIAS, FIRRM, JADE3, ESPL1, RFWD3, POLE, PTBP1, SETD2, SGPL1, ZNF318, XPO7, MSH6, PRRC2C, ZNF195, DNMT3A, CIT, POGK, CASP2, HNRNPR, ZBTB34,
SRSF6, HEATR6, CSNK2A2, CDC7, CHAMP1, SMARCAD1, SNX5, CDC6, CHEK1, RACGAP1, KIF24, NIPBL, CEP95, CNOT1, TTC17, MCM10, TOP2A, TTLL4, PLK4, ZSCAN25, FANCD2, EXO1, ZNF280B, TET1, RFC5,
SCAF4, MEX3C, MIS12, FARP1, MBTD1, MEX3A, TJP1, SKA1, DDX52, ARHGAP11A, CAPRIN1, RRM2, SNRNP200, MED1, TOM1L1, PRPF8, PRR14L, MASTL, E2F2, SRSF7, VANGL2, RHPN2, BORA, USP42, ZMYM3,
STOX1, NONO, PAICS, C4orf46, DCLRE1B, KIAA1958, DEPDC1B, APEX1, ZNF660, ZNF618, MKI67, RNF38, EPHA7, NUP160, ZSCAN9, SLC35B4, TCF20, BTF3L4, SCML2, ZNF43, LGR4, CCNB2, GEN1, SMARCC1, ANAPC1,
RBBP8, DROSHA, LSM14A, TIA1, NCBP3, PAXIP1, KIF20A, RAD54L2, NCAPG, STRBP, PRIM1, ATP6V0A2, ADAM22, VEZT, EIF4G2, CDC25C, NHSL3, AMER1, PROM1, GINS2, DMTF1, CTPS2, SETDB1, ZMYND8, CKAP2L,
UNC5D, CCDC34, DLGAP5, KHDRBS1, NUCLEOLIN, ZNF85, FLVCR1, PRPF38A, RP11-175P13.3, GLI3, CKAP2, RBL1, NDC1, ZBED4, AFF2, CFAP221, ZNF473, CDC23, ZDHHC23, ZNF92, CDCA7, HJURP, SALL1, ZSCAN16, HNRNPUL1,
FGD6, NASP, ZNF280C, LRBA, ZSCAN12, H2AZ1, MIS18BP1, RUNX1T1, ATAT1, ZC3H4, U2SURP, POLR2D, MYOCD, WDR19, POU2F1, TRIM24, E2F5, HIC2, SLX4IP, TET3, SRSF2, UPF3B, WDR76, CIP2A, CENPE,
FANCA, RMI1, LYPD6, ARHGAP42, PHACTR4, ASAP1, RPRD2, IREB2, SYT10, MTF2, CDC25A, MPHOSPH9, CCDC138, CDCA3, ABI2, CEP72, SUPT20H, ZBTB5, DCAF7, MGME1, FREM1, ZNF35, NUP188, CSTF1, FLRT3
